Organism: Drosophila melanogaster
Source: Alliance of Genome Resources disease annotations
Evidence codes: IEA electronic annotation

Associated genes (1):
- Coq7 (Coenzyme Q7): implicated via orthology, IEA based on COQ7 (Hsa)

Disease: autosomal recessive distal hereditary motor neuronopathy 9
An autosomal recessive distal hereditary motor neuronopathy characterized by juvenile onset of distal muscle weakness and atrophy, resulting in gait difficulties and that has material basis in homozygous or compound heterozygous mutation in the COQ7 gene on chromosome 16p12.
Identifier: DOID:0081428
Synonyms: distal hereditary motor neuropathy, autosomal recessive 9; HMNR9
Parent terms: is a autosomal recessive distal hereditary motor neuronopathy
